Disease: panic disorder
Species: Danio rerio
Database: Alliance of Genome Resources disease annotations
Description: An anxiety disorder that is characterized by unexpected and repeated episodes of intense fear accompanied by physical symptoms that may include chest pain, heart palpitations, shortness of breath, dizziness, or abdominal distress.
Identifier: DOID:594
Synonyms: panic anxiety syndrome; Panic Attack; Panic Attacks; Panic Disorders
Parent terms: is a anxiety disorder
Evidence codes: IEA electronic annotation

Associated genes (12):
- hbl1 (hexose-binding lectin 1): implicated via orthology, IEA based on MBL2 (Hsa)
- maoa (monoamine oxidase a): implicated via orthology, IEA based on MAOA (Hsa)
- hbl2 (hexose-binding lectin 2): implicated via orthology, IEA based on MBL2 (Hsa)
- hbl4 (hexose-binding lectin 4): implicated via orthology, IEA based on MBL2 (Hsa)
- htr1aa (5-hydroxytryptamine receptor 1A a): implicated via orthology, IEA based on HTR1A (Hsa)
- tph2 (tryptophan hydroxylase 2 (tryptophan 5-monooxygenase)): implicated via orthology, IEA based on TPH2 (Hsa) | marker via orthology, IEA based on Tph2 (Rno)
- cckbra (cholecystokinin B receptor a): implicated via orthology, IEA based on CCKBR (Hsa)
- crhb (corticotropin releasing hormone b): implicated via orthology, IEA based on CRH (Hsa)
- cckbrb (cholecystokinin B receptor b): implicated via orthology, IEA based on CCKBR (Hsa)
- manea (mannosidase, endo-alpha): implicated via orthology, IEA based on MANEA (Hsa)
- mbl2 (mannose binding lectin 2): implicated via orthology, IEA based on MBL2 (Hsa)
- htr1ab (5-hydroxytryptamine receptor 1A b): implicated via orthology, IEA based on HTR1A (Hsa), Htr1a (Rno)
